Organism: Homo sapiens
Source: Probes & Drugs

Targets (9):
- CHRNB1 (cholinergic receptor nicotinic beta 1 subunit): biochemical pActivity 6.22
- CHRNA4 (cholinergic receptor nicotinic alpha 4 subunit): antagonist; biochemical pActivity 6.3; drug target
- CHRNA3 (cholinergic receptor nicotinic alpha 3 subunit): biochemical pActivity 6.7
- CHRNG (cholinergic receptor nicotinic gamma subunit): biochemical pActivity 6.22
- CHRNA1 (cholinergic receptor nicotinic alpha 1 subunit): biochemical pActivity 6.22
- CHRNB4 (cholinergic receptor nicotinic beta 4 subunit): biochemical pActivity 6.7
- CHRNB2 (cholinergic receptor nicotinic beta 2 subunit): antagonist; biochemical pActivity 6.3; drug target
- CHRND (cholinergic receptor nicotinic delta subunit): biochemical pActivity 6.22
- CHRNA7 (cholinergic receptor nicotinic alpha 7 subunit): biochemical pActivity 5.92

Compound: DEXMECAMYLAMINE
